Organism: Homo sapiens
Source: DSigDB
Evidence: kinase inhibitor profiling, GSK panel

Targets (2):
- EGFR (epidermal growth factor receptor): 11.93% of control activity at 1uM
- ERBB4 (erb-b2 receptor tyrosine kinase 4): 7.47% of control activity at 0.1uM; -19.62% of control activity at 1uM

Compound: GSK182497A
